Organism: Xenopus tropicalis
Source: Alliance of Genome Resources disease annotations
Evidence codes: IEA electronic annotation

Associated genes (2):
- mhc2-daa (major histocompatibility complex, class II, DA alpha): implicated via orthology, IEA based on HLA-DQA1 (Hsa)
- mhc2-dab (major histocompatibility complex, class II, DA beta): implicated via orthology, IEA based on HLA-DQB1 (Hsa)

Further genes annotated to more specific terms (5):
bcl10, birc2, cd79b, cxcr4, malt1

Disease: marginal zone lymphoma
A B-cell lymphoma arising from the marginal zone of lymphoid tissues that is characterized by the presence of small to medium sized atypical lymphocytes.
Identifier: DOID:0050748
Synonyms: marginal zone B-cell lymphoma
Parent terms: is a B-cell lymphoma
Child terms with annotated genes: splenic marginal zone lymphoma (1); extranodal marginal zone lymphoma of mucosa-associated lymphoid tissue (5)
